positive regulation of growth
Homo sapiens, Harmonizome dataset GO Biological Process Annotations 2025

Any process that activates or increases the rate or extent of growth, the increase in size or mass of all or part of an organism. (Gene Ontology, GO_0045927)

Link: http://amigo.geneontology.org/amigo/term/GO:0045927
Set type: biological process
Association: gene-biological process associations from curated gene annotations
Measurement: association by literature curation

Genes (80):
- EIF4G2 (eukaryotic translation initiation factor 4 gamma 2)
- S100A9 (S100 calcium binding protein A9)
- PLCB1 (phospholipase C beta 1)
- SPAM1 (sperm adhesion molecule 1)
- CEP43 (centrosomal protein 43)
- ERBB2 (erb-b2 receptor tyrosine kinase 2)
- MTPN (myotrophin)
- TGFB2 (transforming growth factor beta 2)
- INS (insulin)
- HPN (hepsin)
- CSNK2A3 (casein kinase 2 alpha 3)
- CDKN2AIP (CDKN2A interacting protein)
- EXOSC2 (exosome component 2)
- LGI1 (leucine rich glioma inactivated 1)
- BRAT1 (BRCA1 associated ATM activator 1)
- ZNF639 (zinc finger protein 639)
- DERL2 (derlin 2)
- PPM1F (protein phosphatase, Mg2+/Mn2+ dependent 1F)
- RPS6KA3 (ribosomal protein S6 kinase A3)
- TGFBR1 (transforming growth factor beta receptor 1)
- INO80 (INO80 complex ATPase subunit)
- ARMC10 (armadillo repeat containing 10)
- INSR (insulin receptor)
- ADAM10 (ADAM metallopeptidase domain 10)
- PRSS2 (serine protease 2)
- SFRP2 (secreted frizzled related protein 2)
- EXOSC9 (exosome component 9)
- CXCL16 (C-X-C motif chemokine ligand 16)
- ADAM17 (ADAM metallopeptidase domain 17)
- TEAD1 (TEA domain transcription factor 1)
- CRK (CRK proto-oncogene, adaptor protein)
- MTOR (mechanistic target of rapamycin kinase)
- ACSL4 (acyl-CoA synthetase long chain family member 4)
- IL2 (interleukin 2)
- FXN (frataxin)
- CDC42 (cell division cycle 42)
- YAP1 (Yes1 associated transcriptional regulator)
- EXOSC4 (exosome component 4)
- PRR5 (proline rich 5)
- SUPV3L1 (Suv3 like RNA helicase)
- NCBP1 (nuclear cap binding protein subunit 1)
- MMP14 (matrix metallopeptidase 14)
- RPTOR (regulatory associated protein of MTOR complex 1)
- DDX49 (DEAD-box helicase 49)
- EIF4G1 (eukaryotic translation initiation factor 4 gamma 1)
- BCL2 (BCL2 apoptosis regulator)
- RFTN1 (raftlin, lipid raft linker 1)
- AKT1 (AKT serine/threonine kinase 1)
- H3-3B (H3.3 histone B)
- SLC25A33 (solute carrier family 25 member 33)
- NRG1 (neuregulin 1)
- S100A8 (S100 calcium binding protein A8)
- DDX3X (DEAD-box helicase 3 X-linked)
- MFSD2A (MFSD2 lysolipid transporter A, lysophospholipid)
- TRIM32 (tripartite motif containing 32)
- WFS1 (wolframin ER transmembrane glycoprotein)
- SDCBP (syndecan binding protein)
- MLST8 (MTOR associated protein MLST8)
- SFRP1 (secreted frizzled related protein 1)
- CIB1 (calcium and integrin binding 1)
- ZPR1 (ZPR1 zinc finger)
- RPS6KA1 (ribosomal protein S6 kinase A1)
- AGR2 (anterior gradient 2, protein disulphide isomerase family member)
- DNPH1 (2'-deoxynucleoside 5'-phosphate N-hydrolase 1)
- ARMC12 (armadillo repeat containing 12)
- KLHL22 (kelch like family member 22)
- HDGFL2 (HDGF like 2)
- AKAP6 (A-kinase anchoring protein 6)
- PSMD10 (proteasome 26S subunit, non-ATPase 10)
- SPHK1 (sphingosine kinase 1)
- CSNK2A2 (casein kinase 2 alpha 2)
- PABIR1 (PP2A Aalpha (PPP2R1A) and B55A (PPP2R2A) interacting phosphatase regulator 1)
- EGFR (epidermal growth factor receptor)
- RICTOR (RPTOR independent companion of MTOR complex 2)
- MAPKAP1 (MAPK associated protein 1)
- HEMK2 (HemK methyltransferase 2, ETF1 glutamine and histone H4 lysine)
- SLC44A4 (solute carrier family 44 member 4)
- H3-5 (H3.5 histone)
- LEP (leptin)
- TAF9B (TATA-box binding protein associated factor 9b)
